Organism: Homo sapiens
Source: Enrichr library Elsevier Pathway Collection
Set type: genes taking part in a curated pathway
Resource: http://www.transgene.ru/disease-pathways/

Genes (14):
BIRC2 CCNB1 CDK1 CUL1 DLGAP5 FBXO7 IKBKB IKBKG NFKB1 NFKBIA RBX1 RIPK1 SKP1 TRAF2

Gene list: SCF/FBXO7 Complex
